leukemia, myeloid, acute; myelodysplastic syndromes
Homo sapiens, Harmonizome dataset GAD Gene-Disease Associations

disease cluster belonging to disease group cancer (Genetic Association Database)

Set type: disease
Association: gene-disease associations curated from genetic association studies
Measurement: genetic association by data aggregation from genome-wide association and other genetic association studies

Genes (7):
- CDKN2A (cyclin dependent kinase inhibitor 2A)
- CDKN2B (cyclin dependent kinase inhibitor 2B)
- ETV6 (ETS variant transcription factor 6)
- FLT3 (fms related receptor tyrosine kinase 3)
- JAK2 (Janus kinase 2)
- NF1 (neurofibromin 1)
- RUNX1 (RUNX family transcription factor 1)
